# GO0006725 cellular aromatic compound metabolic process

Organism: Homo sapiens
Source: miEAA, miRWalk GO mature

microRNAs (12):
hsa-let-7e-5p, hsa-miR-1-3p, hsa-miR-124-3p, hsa-miR-155-5p, hsa-miR-16-5p, hsa-miR-221-3p, hsa-miR-24-3p, hsa-miR-27b-3p, hsa-miR-30a-5p, hsa-miR-335-5p, hsa-miR-340-5p, hsa-miR-769-5p
